Organism: Bos taurus
Source: Gene Ontology annotations
Aspect: biological process
Evidence codes: IBA biological aspect of ancestor; IEA electronic annotation; ISS sequence or structural similarity

Genes annotated directly (3):
- CCDC86 (coiled-coil domain containing 86): involved in, IEA; ISS
- KLHDC8B (kelch domain containing 8B): involved in, IBA; IEA; ISS
- USP16 (ubiquitin specific peptidase 16): involved in, IEA

Further genes annotated to more specific terms (111):
- LOC613345 (H3 histone, family 3A-like)
- SPAG5 (sperm associated antigen 5)
- CHMP3 (charged multivesicular body protein 3)
- H3-3D (H3.3 histone D)
- RACGAP1 (Rac GTPase activating protein 1)
- LOC132345077 (G2/mitotic-specific cyclin-B1-like)
- AKAP8L (A-kinase anchoring protein 8 like)
- AURKB (aurora kinase B)
- CHMP4C (charged multivesicular body protein 4C)
- ABRAXAS2 (abraxas 2, BRISC complex subunit)
- ZWINT (ZW10 interacting kinetochore protein)
- SPICE1 (spindle and centriole associated protein 1)
- CHMP4A (charged multivesicular body protein 4A)
- H3-5 (H3 histone, family 3C)
- CHAMP1 (chromosome alignment maintaining phosphoprotein 1)
- A0ACM8Q8X2
- NUSAP1 (nucleolar and spindle associated protein 1)
- SMC4 (structural maintenance of chromosomes 4)
- EPS8 (EGFR pathway substrate 8, signaling adaptor)
- MAPRE1 (microtubule associated protein RP/EB family member 1)
- NDEL1 (nudE neurodevelopment protein 1 like 1)
- BCCIP (BRCA2 and CDKN1A interacting protein)
- CHMP1B (charged multivesicular body protein 1B)
- CHEK2 (checkpoint kinase 2)
- LSM14A (LSM14A mRNA processing body assembly factor)
- AURKA (aurora kinase A)
- A0A3Q1LMR9
- EML4 (EMAP like 4)
- TUBG2 (tubulin gamma 2)
- SKA2 (spindle and kinetochore associated complex subunit 2)
- KNSTRN (kinetochore localized astrin (SPAG5) binding protein)
- NCAPH (non-SMC condensin I complex subunit H)
- PHF13 (PHD finger protein 13)
- PRICKLE1 (prickle planar cell polarity protein 1)
- STAG2 (STAG2 cohesin complex component)
- WAPL (WAPL cohesin release factor)
- ESPL1 (extra spindle pole bodies like 1, separase)
- REEP4 (receptor accessory protein 4)
- SKA3 (spindle and kinetochore associated complex subunit 3)
- ABRAXAS1 (abraxas 1, BRCA1 A complex subunit)
- VPS4B (vacuolar protein sorting 4 homolog B)
- H3-4 (H3.4 histone, cluster member)
- TUBG1 (tubulin gamma 1)
- CDT1 (chromatin licensing and DNA replication factor 1)
- KIFC1 (kinesin family member C1)
- CTDP1 (CTD phosphatase subunit 1)
- CUL3 (cullin 3)
- CENPE (centromere protein E)
- KIF3B (kinesin family member 3B)
- RAN (RAN, member RAS oncogene family)
- NCAPG (non-SMC condensin I complex subunit G)
- KATNB1 (katanin regulatory subunit B1)
- A0A3Q1M588
- NCAPH2 (non-SMC condensin II complex subunit H2)
- NCAPD2 (non-SMC condensin I complex subunit D2)
- SPDL1 (spindle apparatus coiled-coil protein 1)
- KIF18A (kinesin family member 18A)
- NCAPD3 (non-SMC condensin II complex subunit D3)
- MIS12 (MIS12 kinetochore complex component)
- RRS1 (ribosome biogenesis regulator 1 homolog)
- NUDC (nuclear distribution C, dynein complex regulator)
- CCDC61 (coiled-coil domain containing 61)
- NSL1 (NSL1 component of MIS12 kinetochore complex)
- NCAPG2 (non-SMC condensin II complex subunit G2)
- ANKLE2 (ankyrin repeat and LEM domain containing 2)
- NUP62 (nucleoporin 62)
- KPNB1 (karyopherin subunit beta 1)
- KIF18B (kinesin family member 18B)
- SPAST (spastin)
- ANKRD53 (ankyrin repeat domain 53)
- CENPA (centromere protein A)
- PSRC1 (proline and serine rich coiled-coil 1)
- ARHGEF10 (Rho guanine nucleotide exchange factor 10)
- KIF3C (kinesin family member 3C)
- SEH1L (SEH1 like nucleoporin)
- UBE2C (ubiquitin conjugating enzyme E2 C)
- SMC2 (structural maintenance of chromosomes 2)
- KIF2C (kinesin family member 2C)
- KIF14 (kinesin family member 14)
- SKA1 (spindle and kinetochore associated complex subunit 1)
- CCNB1 (cyclin B1)
- KIF11 (kinesin family member 11)
- MAP10 (microtubule associated protein 10)
- H3-3A (H3.3 histone A)
- VPS4A (vacuolar protein sorting 4 homolog A)
- STAG1 (STAG1 cohesin complex component)
- LOC781224 (H3 histone, family 3A-like)
- KIF22 (kinesin family member 22)
- NDC80 (NDC80 kinetochore complex component)
- CHMP5 (charged multivesicular body protein 5)
- LOC101904477 (ZW10 interactor-like)
- TTK (TTK protein kinase)
- DIS3L2 (DIS3 like 3'-5' exoribonuclease 2)
- MZT1 (mitotic spindle organizing protein 1)
- PLK1 (polo like kinase 1)
- AKAP8 (A-kinase anchoring protein 8)
- TPX2 (TPX2 microtubule nucleation factor)
- KNTC1 (kinetochore associated 1)
- EML3 (EMAP like 3)
- KIF4A (kinesin family member 4A)
- MISP (mitotic spindle positioning)
- KIF2A (kinesin family member 2A)
- RHOA (ras homolog family member A)
- BANF1 (barrier to autointegration nuclear assembly factor 1)
- ZW10 (zw10 kinetochore protein)
- WRAP73 (WD repeat containing, antisense to TP73)
- TEX14 (testis expressed 14, intercellular bridge forming factor)
- CHMP6 (charged multivesicular body protein 6)
- UBE2S (ubiquitin conjugating enzyme E2 S)
- NIPBL (NIPBL cohesin loading factor)
- CENPI (centromere protein I)

GO term: mitotic nuclear division
A mitotic cell cycle process comprising the steps by which the nucleus of a eukaryotic cell divides; the process involves condensation of chromosomal DNA into a highly compacted form. Canonically, mitosis produces two daughter nuclei whose chromosome complement is identical to that of the mother cell.
Identifier: GO:0140014
Synonyms: mitosis
Parent terms: is a nuclear division; is a mitotic cell cycle process
Child terms with annotated genes: mitotic sister chromatid segregation (101); mitotic centrosome separation (3); exit from mitosis (5); mitotic nuclear membrane organization (3)
